Organism: Homo sapiens
Source: CellMarker 2.0
Tissue: Embryo
Condition: normal

Marker genes (1):
- PBXIP1 (PBX homeobox interacting protein 1): experiment (PMID 24470547)

Cell type: Astroglial progenitor cell, Embryo
Papers: Pre-B-cell leukemia homeobox interacting protein 1 is overexpressed in astrocytoma and promotes tumor cell growth and migration. Neuro-oncology 2014 (PMID 24470547)
